Disease: developmental and epileptic encephalopathy 29
Species: Drosophila melanogaster
Database: Alliance of Genome Resources disease annotations
Description: A developmental and epileptic encephalopathy characterized by onset in the first months of life of refractory myoclonic seizures, poor overall growth, congenital microcephaly with cerebral atrophy and impaired myelination on brain imaging, spasticity with abnormal movements, peripheral neuropathy, and poor visual fixation that has material basis in homozygous or compound heterozygous mutation in the AARS1 gene on chromosome 16q22.
Identifier: DOID:0080451
Synonyms: DEE29; early infantile epileptic encephalopathy 29; EIEE29
Parent terms: is a early infantile epileptic encephalopathy; is a autosomal recessive disease; is a developmental and epileptic encephalopathy
Evidence codes: IEA electronic annotation

Associated genes (1):
- AlaRS (Alanyl-tRNA synthetase): implicated via orthology, IEA based on AARS1 (Hsa)
